A3KAW
Homo sapiens, Harmonizome dataset DepMap CRISPR Gene Dependency

Diffuse Large B-Cell Lymphoma, NOS cell line (Cancer Dependency Map)

Link: https://depmap.org/portal/cell_line/ACH-000697
Set type: cell line
Association: gene-cell line associations by sensitivity of cell line to gene knockdown
Measurement: relative cell proliferation

Genes (1021):
CT55, F12, INF2, PDIK1L, ARSF, ROBO1, USP48, SUV39H1, CRYBA2, PJA2, TRIM15, DES, CFAP157, ROCK1, DHRS4L2, SIAH2, GSTO2, ARL15, DUS4L, SCML2, MLH1, OR52E6, ING2, ZBTB6, ADK,
IQSEC1, BTG2, ZMYM6, OR6C74, ZNF646, ZNF787, SLC38A5, CCNI2, WNT8B, AGO3, VPS13A, FAR1, IL6ST, L3MBTL2, SKOR2, H1-1, PURG, PCDHB15, GPATCH3, ZDHHC17, LURAP1, PHAF1, ELF4, PRDM1, FOXN2,
SLC71A2, C22orf42, EVL, SPATA21, ZMYM5, TREML2, CKMT2, CRTC1, DHX32, PDIA4, ACTA1, NCF2, ZXDB, SPATC1L, ATPAF1, SLC6A2, CRYBA4, ZNF766, ZNF580, MAGEB10, CABP7, SLC3A1, HYAL1, PIK3C2G, OTUD6A,
PCGF6, SHISAL2B, CTCFL, SELENOI, NADK2, ZNF764, CELSR3, DUSP3, MAGEA10, SLC16A11, GPAA1, GPS2, COX7A1, LHFPL2, CSTB, MPC2, SGSH, C1QA, MAPK3, OXNAD1, FGF4, VSIG10, JCHAIN, TAPBPL, TM4SF1,
PEDS1, ERVFRD-1, CLDN22, COL5A2, SERPINE3, NUDT7, TAS2R19, ARHGAP23, MARCKSL1, SLAMF1, TANGO2, WFS1, IFT80, ZNF619, CRIP2, SLC35F2, ZNF281, TAFA1, SPATA46, DBI, UBN1, TUBA4A, PTGES, TOP6BL, USP4,
ICAM5, PEX7, ZNF367, ZBED4, MUL1, CDK2AP2, CHRFAM7A, ABHD12, HACD2, TRIM52, TYK2, LGALS14, LNX1, GRHPR, ANKZF1, CHI3L1, DTD1, CORO1A, CEP295NL, SLC6A1, GON7, FGG, PLAU, SYTL5, ANP32A,
ZCCHC13, PBLD, AJM1, CYP4X1, LILRB2, GNG4, FUCA2, DCAF8, TAOK1, UNC80, CFAP126, SCARB2, NECAP1, MAGEH1, GSX1, KCNIP1, SLC5A4, FLVCR1, PDHB, AKAP4, OR10G8, ZNF844, FASTKD4, POLL, GFOD1,
ZPBP2, SLC18A2, ALG12, CHMP4A, ELOVL1, GPSM1, OLFM3, BSDC1, GYPA, KRT5, TMED4, DNAJC5G, FGL1, CCL25, ATPAF2, C2CD5, BROX, KRTAP10-3, CEP63, ALAS1, USP22, TMEM87A, ATP2A1, MSC, QSOX2,
DACT3, CD7, MBD6, KCNT1, LDB2, ABCG4, SMCHD1, KLHL32, NF1, IL4I1, LY6E, STX16, MYO1E, SLC31A2, UBALD2, PROM2, DHCR7, SAXO1, SLTM, KCTD18, PPP2R2C, SERPINA7, TMEM164, RIOX2, AMZ1,
FBXO16, CSF3R, ASB3, C11orf21, TMEM35B, LPO, ACCSL, CLN3, CA4, MEST, CPNE3, IER2, TMEM141, CABLES2, PLN, CTSL, SHCBP1, TRIM5, IDH1, OR8D1, TRIB1, MYH1, AKAP14, CAPN3, SPAG4,
COL5A3, PHF2, CLEC1A, MARCHF4, TAOK3, CDH5, RALGAPB, SSH1, IFRD2, MTF2, B4GALNT2, TTC33, P3H4, NUTM2F, SS18, SLC24A4, ANKRD37, AVPR2, ZSCAN16, ATP1B4, HPGDS, MTX2, NKX6-2, PIM2, ZKSCAN4,
BTBD18, MAF1, ATG4C, ANKRD31, OR13A1, GPANK1, SNX3, JAK1, COA4, PIAS4, CHRNA9, LIG3, ASAH2, TK2, SLC41A3, IRF4, KIAA0232, ZNF768, ASRGL1, EXTL1, CYP26A1, EXOC7, CIDEA, ARHGEF11, SLC5A3,
CCDC24, NGLY1, TMEM216, RNF139, B9D2, ADARB2, FXYD1, GOLGA2, PPT2, RHOB, IQCN, LUZP1, ZDHHC20, DDX4, MIGA1, NPRL2, NME8, TXNDC5, PAFAH1B3, KMT2E, CPLANE2, CIC, CCDC158, CGB7, GPR137,
WASHC4, ACSL4, PI16, TMEM11, FOXO1, PRR3, ORAI2, ATXN7L2, MCUB, MAMLD1, RELN, CBLN1, GC, ZNF253, ITPR1, FRMPD1, STAR, FBXO47, MARK4, FBRSL1, PTPRU, COLGALT2, AGAP3, LTA, NPHP4,
ZNF343, HES1, SERPINA9, CD200, ZNF506, ZNF785, DDI2, SPEM1, PRRC2C, UNC13C, SRSF5, ARFGAP1, RAD21L1, LURAP1L, PLA2G2E, SPTY2D1, ZNF853, PIN4, PIK3CG, PNPLA5, LINS1, TIMP4, PPIP5K2, LY9, SIVA1,
SPATS1, JAM3, RNF6, GSTO1, TOB1, CEP135, MTX3, PGAM2, TRMT13, LGMN, HAPLN1, MTFR1, LTAP1, LIN7B, CDHR4, RNF14, GSTP1, GUF1, MVB12B, MRPL1, EIF2A, SERGEF, PSMB10, BCAP29, MDC1,
SCN1B, THEMIS2, PPFIA2, EEF1AKMT3, PCSK9, TIGD4, PRRG1, TXLNA, KLF11, SIRT6, RTL1, JARID2, ELF1, ACTL8, KCNJ13, COX15, OSGIN1, C1orf116, ST7, FTCD, TRNP1, ZZEF1, H3C1, CARMIL1, PIP4K2A,
SETD4, C3orf52, MFSD8, GALNT2, MTERF3, SCN4A, TKTL1, PLAA, RTL5, KPNA1, HAPLN3, ZNF296, CBX5, MPV17L2, SULT4A1, NOL4, TOP3B, POGLUT3, CRYGB, PSG11, SLC25A41, SPAG6, C16orf86, GPR19, SLC25A22,
SPATA3, CCDC74B, P4HB, COX19, TUBA1A, NFIA, PRODH, ADAM19, PCDHGA7, DDX39A, MRPL30, EMX2, INPP5B, HTR3D, AKR7A2, RAD54L, ARHGAP44, PFKM, C6orf141, VAPA, ZNF649, GAPT, GNA11, SCO1, ZNF554,
LRPAP1, PLXNA3, STMN1, JAG2, KRT77, MFSD1, DEFB118, AP3M1, OR4F15, RNF181, DNTT, SLC25A17, VIP, ELFN2, RBFA, SLC5A2, HSD3B7, TMTC2, DNAJC13, HNRNPD, STK40, RHCG, FKBP2, OR4C3, CD34,
TMUB1, C16orf90, THAP6, TNNI3, AP4B1, ENGASE, PTPN18, TPCN1, THEM5, ZFP91, PARD6A, ZC3H6, FAM47E, GZMM, MAP2K7, ADCK2, ELAPOR2, ACAN, UBE2J2, PDPR, ZBTB14, PITX2, WDR19, CACNG1, TM7SF2,
COL25A1, WRN, DERL3, BMP8B, UGT1A9, RNASE6, ADRA2C, DOK2, ARG2, SERINC3, C6orf62, WASHC2C, MGME1, LRIF1, FAM151A, CAAP1, SLC12A1, FGF22, OR2C3, WNT7A, KLC3, ABAT, SUMO1, HS3ST3B1, RPL3L,
SHC1, ZNF737, MTG1, MBD2, ERCC6L2, LGALS12, JUND, R3HDM2, RGS7BP, IWS1, SNX27, CIP2A, PROSER1, IFITM2, SAXO4, PLXNB1, CENPB, CPLX2, NT5C, IL15RA, SLC32A1, MTFMT, ARID4B, FBXL12, RHNO1,
ACADL, GREM2, FYTTD1, HAS2, COX18, AREL1, NCMAP, ZNF705B, UBXN10, FTHL17, MPHOSPH9, RTN4IP1, RFX3, MBNL1, NCOR1, SGTB, ENDOV, IPO4, UBE3D, TOR1B, CLCC1, SLC6A14, FRG2C, TNFRSF10A, OR51M1,
MYH7, SIRT7, PCDHA9, C10orf90, KBTBD12, GPR63, NTN3, UQCC2, TBC1D16, PSPH, FILIP1L, SZT2, HABP4, TOMM70, ZNF655, POU3F4, ARID1A, CST4, MIER2, LYRM2, CNPY4, PPCDC, MSI1, PRKAG1, ANO9,
DAZL, PRR14, MGAT1, GIPR, FXYD2, RNASE13, TACO1, TSFM, ZNF160, ZNF587, CAMSAP3, PLAAT4, DPH6, HEXD, DRP2, OR1F1, UCMA, ARPC1B, XTBD1, TSC2, CHST3, IFI44L, TTC22, TSHR, WDTC1,
SNAP29, FKBP4, P4HTM, CDH12, FOXK1, TSPYL4, RPS6KA6, CYB561D2, MRPL13, FAM234A, PITPNM3, SLC71A1, PRAM1, TFG, PDGFC, SPMAP1, LIMCH1, AMFR, ZNF527, RCAN1, ARLN, PRSS57, ANKRD30B, NGFR, FAF1,
FOXRED1, BRAP, RNF215, RSPH14, SPZ1, KDM5C, GIGYF2, NFATC3, TM2D2, MPC1, CCND3, ZRANB1, PTAR1, ESPNL, AMBRA1, TDRKH, UNC79, RPS6KA1, SLC33A1, RAB11A, KYAT1, STEEP1, ABCD1, CBX8, OR10A7,
CCNE1, WDR54, TNFRSF11A, TFB1M, GNB3, INSIG2, RAB4B, FURIN, CHPF, RAB1A, PPP1R3E, UAP1, TRIP10, MFSD12, KPNA2, MAST1, ZC3H4, MS4A5, BAAT, PDZD9, CHRD, FLAD1, GJB1, ULK2, P2RX4,
ZC3H15, CMTR2, SESN2, COX8A, KHNYN, EPS8L1, CBL, ARID3B, ACAD9, SRMS, SMIM29, SLC1A5, DHX29, HGD, SPOCD1, STAC2, NOA1, TOGARAM1, LY75, NUCB1, ELK4, LPP, ATP1B3, MIGA2, DCUN1D3,
TRIM10, IFI16, CEP295, POTEC, ARMC9, RHBDF1, ZFAND5, ABCA8, LGSN, CNNM4, MAS1L, YIPF5, CRB1, NDUFAF7, STAT3, ANKRD17, GZMA, REXO2, EIF2AK4, TALDO1, RASSF1, RAB3IP, BICDL1, CHKA, RNF34,
ZNF836, RAD54B, RAB39B, FAM111B, EXO5, ZFP36L2, PACC1, ETAA1, H4C1, NECAB2, POLE4, NDUFV2, GNB4, NDUFC1, S100A5, USP51, ECSIT, ITPRIPL1, SPNS1, ANXA2R, F13B, P2RY1, ADRM1, UQCC4, TPSG1,
COP1, ASPSCR1, PDE6G, LTB4R2, SLC1A4, PLOD3, GLIPR2, TMEM184C, CHCHD3, STING1, SLC22A12, RPUSD3, SCARF2, SLC35G1, CAMKK1, RSAD2, PAFAH2, CTBS, MRPL44, USH1G, KRT71, COA8, TFF3, IL31RA, ZDHHC3,
CFAP44, RNF19A, CACNA2D1, CKS2, NBN, DLGAP5, DHRS4, YPEL4, VDAC3, KCTD20, NDUFA5, RAB24, LRRC30, MOK, PSAT1, ZNF621, POTEM, MRPS15, PTPN7, CHD7, SSX3, ADTRP, TSLIG3B, ZMYND8, HK2,
ZNF841, FASTKD2, ALDOC, NNMT, PDSS2, OR52L1, MED15, PPM1H, LMOD1, FNDC9, PCP2, NDFIP1, AKIRIN1, NDUFA1, C1orf56, LARP1B, MYSM1, CMAS, LIPM, SAMD4A, SWSAP1, TENT2, CHCT1, CSF1, JAG1,
BBS2, ULK3, KCNK5, SPRED1, TGM6, PCIF1, MRPL51, MLX, MICOS13, PRDX3, PRKAB1, LHFPL1, TCF7, ANKRD13D, UBE2D4, ZFYVE16, SAMD11, NUDT1, HENMT1, NYX, MASP1, CHCHD7, TXN2, NEURL1, ECHDC1,
PHETA1, CNN3, PSMB11, IER3IP1, ZNF567, SLC22A13, SPAG17, TGIF2, ARHGEF3, PTH2, G2E3, ECHDC3, KCNRG, ACTL9, FOXK2, CD109, CCDC17, FBXO10, BBX, IHO1, DLAT, SLC30A9, SPATA12, MYH11, MORC2,
DNAJC6, FAHD2A, NFATC2IP, MRM2, MICAL2, TM2D3, ANK2, TCEA2, LRRFIP2, RNASEH1, FBXO24, TMEM97, ZNF627, ESPN, VMO1, PAFAH1B2, TRPM8, ALAD, NOS3, AKR7A3, ATRNL1, PMS1, SSTR5, PCDHGA5, HNRNPA2B1,
NNT, FGD5, IRX5, CPEB1, CASP4, OR5M11, SLC34A1, MS4A3, ZNF750, CAMK2A, MAP7D1, TBC1D23, IHH, CBFB, CDYL2, ZNF181, OAS3, GLUD2, FUNDC1, SFXN4, OAZ3, CPOX, TRPC7, CLN6, R3HDM1,
PIK3IP1, USP2, NUP210L, SLC43A3, GMEB2, SHOX2, ZBTB37, OR4X1, CCL13, ZNF599, STAB1, GFM2, PFKFB2, SLC20A1, SLC52A3, EIF4ENIF1, SMIM18, CBY3, HARS2, ABCC5, SLC35A5, NOTO, POLM, GALE, DNAJC14,
PDHA1, OR4F6, URGCP, ADAM10, GRIK5, ZNF280A, DLD, TRHR, OR11H6, SFT2D1, CLK3, DEDD, MTCH2, MT1A, CYB5B, GCAT, AGPS, SERF2, HPRT1, TTPAL, ENTPD3
